Organism: Homo sapiens
Source: Enrichr library lncHUB lncRNA Co-Expression
Set type: genes whose expression correlates most with the named gene across public RNA-seq samples
Resource: https://amp.pharm.mssm.edu/lnchub/

Genes (100):
AGBL5, ATP5ME, ATP5MK, ATRAID, BANF1, C19orf81, CCDC73, CMTM7, CNPY2, CRIP2, CTXN1, CUTA, DOK7, DPM3, DPY30, DRD4, DUSP11, DXO, EMX2, FBXO21, GPR39, HCRT, HIGD2A, HSBP1L1, IDUA,
INO80B, INO80B-WBP1, ISYNA1, KCNK15, KLHL14, KRTCAP2, LTC4S, LYPD1, LYRM4, MEIS1, MRPS21, MTA1, MYL5, MYL6B, NAA38, NAXE, NDUFA3, NDUFA7, NDUFS8, NUAK2, NXNL2, OBSL1, OR2T33, OR2T8, OST4,
PBX2, PDE6B, PGLS, PMF1, PMF1-BGLAP, POLR2I, POLR2J, PTRHD1, RCN2, REC8, RHEB, RNF212, RNF5, RPL28, RPL37A, RPS10, RPS10-NUDT3, RPS17, RPS25, RPS26, RPS27A, RPS7, RSPO1, SLC9C2, SMIM1,
SNHG32, SOX12, SOX17, SSBP4, STPG3, TEX22, TMA7, TMEM14B, TMEM179B, TMEM223, TMEM258, TMEM35B, TMPRSS3, TP53TG3D, TRIR, WBP1, WDR45, WT1, ZMAT5, ZNF467, ZNF503, ZNF579, ZNF580, ZNF691, ZNF90

Gene list: LINC00316
